Gene set: WP_EGF_EGFR_SIGNALING
Species: Homo sapiens
Database: MSigDB 2026.2.Hs, WikiPathways
Description: EGF EGFR signaling
Exact source: WP437

Members (159):
RALBP1, NCOA3, PIAS3, JUN, USP6NL, ARF6, MEF2D, PTK2B, NEDD4, MAPK7, ABI1, SYNJ1, DOK2, MEF2A, SP1, PRKCZ, RAF1, CFL1, PEBP1, JAK2, USP8, RPS6KB1, CRKL, RICTOR, GRB2,
SOS1, CBL, LIMK2, CDC42, HRAS, NOS3, NEDD8, BCAR1, SRC, SH2D2A, SOS2, FOXO1, AP2B1, JUND, STAM2, MAP3K1, STMN1, BRAF, RAP1A, STAT5A, CBLB, KRAS, ELK1, PLD1, EPS8,
MAPK8, RPS6KA5, PTK2, PCNA, ATF1, NCK2, DNM1, FOSB, EPS15, PTPRR, MAPK1, MAPK4, GAB1, EGFR, SH3GL3, MAP2K2, PTPN11, ITCH, VAV3, IQGAP1, FOXO4, MAP3K4, AKT1, ABL1, MAPK14,
GAB2, STAT1, PLCG1, MEF2C, RPS6KA1, NDUFA13, MAP2K1, MTOR, IQSEC1, CAV1, INPPL1, PAK1, RPS6KA2, ELK4, STAM, CAMK2A, PLD2, PRKCB, CBLC, RPS6KA3, PTK6, PIK3R2, STXBP1, PRKCD, CRK,
INPP5D, SH3GL2, EPN1, RIN1, PRKCI, FOS, PLCE1, NCK1, PIK3C2B, EIF4EBP1, RAB5A, EGF, PIK3R1, ROCK1, AP2A1, MAP2K5, TNK2, PTEN, GJA1, SPRY2, PDPK1, E2F1, HGS, CAV2, VAV1,
MAP4K1, PLSCR1, JAK1, STAMBP, STAT5B, REPS2, GRB10, AP2S1, SHC1, CSK, AP2M1, STAT3, MAP3K3, EPS15L1, SH3KBP1, MAPK9, PTPN12, RAC1, VAV2, PRKCA, ARHGEF1, ERRFI1, MAP3K2, RALB, ATXN2,
RASA1, RALGDS, RALA, PXDN, ASAP1, ERBB2, MT-CO2, PTPN5, CREB1
